Organism: Rattus norvegicus
Source: Gene Ontology annotations
Aspect: biological process
Further genes annotated only to more specific terms: 308
Evidence codes: IEA electronic annotation; ISO sequence orthology

Genes annotated directly (4):
- Bcl6 (BCL6, transcription repressor): involved in, IEA
- Clec7a (C-type lectin domain containing 7A): involved in, ISO
- Il6 (interleukin 6): involved in, IEA
- Sash3 (SAM and SH3 domain containing 3): acts upstream of or within, ISO

GO term: positive regulation of lymphocyte activation
Any process that activates or increases the frequency, rate or extent of lymphocyte activation.
Identifier: GO:0051251
Synonyms: up regulation of lymphocyte activation; up-regulation of lymphocyte activation; upregulation of lymphocyte activation
Parent terms: is a positive regulation of leukocyte activation; is a regulation of lymphocyte activation
Regulates: positively regulates lymphocyte activation
Child terms with annotated genes: lymphocyte costimulation (29); positive regulation of natural killer cell activation (26); positive regulation of lymphocyte differentiation (124); positive regulation of lymphocyte proliferation (154); positive regulation of T cell activation (228); positive regulation of B cell activation (91)
